# GUUCAUU

Organism: Homo sapiens
Source: miEAA, miRBase Seed family mature

microRNAs (1):
- hsa-miR-6853-3p
